# ACAT1

Organism: Homo sapiens
Source: miEAA, NPInter mature

microRNAs (9):
- hsa-miR-199a-3p
- hsa-miR-199b-3p
- hsa-miR-21-3p
- hsa-miR-214-3p
- hsa-miR-296-3p
- hsa-miR-3129-5p
- hsa-miR-494-3p
- hsa-miR-590-3p
- hsa-miR-761
